# pulmonary blastoma

Organism: Homo sapiens
Source: Harmonizome dataset DISEASES Text-mining Gene-Disease Association Evidence Scores
Set type: disease
Association: gene-disease associations from automated text-mining of biomedical literature
Measurement: association by text-mining

An embryoma and malignant neoplasm of lung that derives_from tissues of the lung and derives_from pleura (a thin layer of tissue that covers the lungs and lines the interior wall of the chest cavity). It is most commonly effects children. (Human Disease Ontology, DOID_4765)

Genes (36):
DICER1, NKX2-1, TP53, AFP, XPO5, TARBP2, NRAS, TPPP, KRAS, HRAS, RNASEH2A, TSPO, MIRLET7B, SNAP23, SYP, MYOG, ENO2, DROSHA, FGF10, NCAM1, MB, KLF6, A2M, S100A6, LYZ,
TP63, FGF19, CD99, CHGA, MDM2, WT1, PTPN1, PIDD1, MYOD1, MYCN, SHH
